SIN3A_H1-hESC_hg19_2 (part 1 of 2)
Homo sapiens, Harmonizome dataset ENCODE Transcription Factor Binding Site Profiles

Set type: transcription factor binding site profile
Association: gene-transcription factor binding site profile associations by binding of transcription factor near transcription start site of gene in cell line
Measurement: transcription factor DNA-binding by ChIP-seq

Genes (3572):
AXDND1, PSMD14, PRPF4, TFRC, SNORD45C, TRMT1, CACUL1, EIF2B3, GEMIN6, SLC38A9, RNASEK-C17orf49, GRM1, SLC30A7, ROR1, CFAP90, MIGA1, VGF, PPM1N, MIR3913-2, SPTY2D1, ZNF512B, ELP2, EMC7, MDH2, CALR,
B3GALT4, RANGAP1, FBXL13, ALG14, ZFYVE26, ITGA6, SMG5, IQUB, LRRC41, CPSF3, UQCRHL, DLEC1, GNPAT, TBC1D16, RPGRIP1L, CAPRIN1, CCDC81, PMEL, ABHD5, AREL1, ATRIP, IMP4, AP5M1, H2BC4, ATG3,
CELSR3, BPNT1, BRCA1, FBXO48, PRPF8, ANLN, RASA4CP, RABEPK, ZWILCH, PIBF1, INTS7, WDR77, ZNF85, NRDC, SEL1L, H1-3, MRPL32, TAF1D, DZIP3, ZNF584, ZNF205, PPHLN1, SLC25A51, ABCA1, CTXN2,
CHAT, UTP15, MIR3175, NDUFAF7, SPAG16, MOCS3, SSR4, ZNRF1, SLC25A12, RBM45, DDX46, SIX6, BET1, RAB5B, ORC1, SPRED2, LYPLA2, CHFR, ERCC5, POP1, VAPA, CLASP1, NFE2L2, SLC25A46, CELF6,
TAF9, ANKS1A, DPM1, MIR302B, OGDH, MOK, AP4S1, FOXJ1, TOM1L2, SCRT1, SNORD16, PCSK7, SLC7A11, SON, KLHL28, IFITM1, FBXL3, LMBRD1, TMCO1, C8orf44-SGK3, EXOSC5, ZBTB43, NSUN2, PPP1R21, AK9,
RPF2, H3C10, CCNG2, CATSPERG, PC, STIP1, UROD, MIS18BP1, CFAP263, OSBPL7, EYA2, GABARAPL2, ZC3H7B, RFX3, RPS4X, THNSL1, PHYHIPL, BICDL1, NRXN1, KYAT1, SEZ6, ILK, VPS26B, SEC11A, PCGF2,
SARS1, H3C2, PLSCR3, SKA2, UBA6, KDM7A, KIF6, AEN, TRMT5, RNU6ATAC, LAG3, GNAO1-AS1, SNORA84, MIR2277, JOSD2, ZFYVE1, STK17B, CDK12, RFC1, RMND1, PSMA6, CDK6, FKBP15, SNX1, C2orf68,
DOP1A, SNORD38A, NCAM1, FANCF, CADPS, MAZ, AMD1, MIR1248, TOR2A, ERMARD, RIN1, WDR74, GCAT, SSBP1, COASY, SNORD30, RFK, DRD2, CACNA2D1, SPRYD7, C22orf23, ZNF548, CLUL1, RAD51AP1, ZNF616,
TOMM5, GAK, LOC143666, ERCC6L2-AS1, CLK4, HSPA9, FABP5P3, TBK1, LCMT2, BEND6, TCF7L2, HAGH, NCOA4, CNTNAP2, OXNAD1, WDR5B, CALM2, SKP2, LIN54, DNAJC24, SLC39A9, CCDC77, HADHA, PSMC4, OAZ1,
FAM204A, ARRDC1-AS1, ATP1B3, GRPEL2, ATOSA, TUFM, SNHG9, C6orf52, LIMK1, MARCKS, GLUD1, COX7B, RTEL1, POLQ, UBE4A, GSX1, MIR4434, HNRNPH3, MED15, CCDC39, EDEM3, IFT88, LUC7L, HMGCS1, MIR4466,
TRAPPC2L, HEXA, ANAPC5, CARS1, BDNF, CNOT7, MTAP, CRCP, EEF1D, RPL30, ZBTB45, RPLP0, VPS33A, THADA, VSX1, SEPTIN2, EPHA10, NXF1, LMBR1, SYNJ1, EXPH5, CCNE2, NUFIP1, DIP2B, NFS1,
IARS1, STAT1, TMX2, LGR6, GABRG2, UTP25, GALC, NAA25, TBPL1, TARS1, ACTL6B, CPT1A, ABCB6, COPS4, PPP1R12B, DYNC1LI1, UBR3, TIMM44, MIR425, NFKB2, SNORA3A, MED11, HM13, PPM1L, SLC25A14,
ZBED5, TSC1, VPS54, BSX, SNORA81, TEN1, CLCN6, LHFPL5, NBAS, ASNS, KLF6, KRR1, PUM3, PAIP2, USO1, NUDT6, GTF2A1, GOLGA3, SET, DHX8, TRAPPC4, PPAN-P2RY11, WDFY3-AS2, NDUFS3, ATP6V0D1,
MARCHF5, COX16, ZCCHC8, CDCA5, SNORA24, CHGA, HIPK1, MIR3191, NME1, BROX, VIPAS39, RNASEH2A, RPS24, HMGN4, ZNF2, JPT1, TES, NOLC1, TMEM64, SEC23B, SMAD4, MYRIP, PAICS, ORC6, C12orf57,
CHIC2, MAGOHB, SNORD38B, PTRHD1, ZNF737, RNF139, HSPE1, LAMP1, BSN-DT, MINDY4, MRRF, SCHIP1, SEH1L, RNF214, PHB2, PIGG, TSNAXIP1, COL21A1, TTF2, SNORD54, CAPS2, ACTR2, ID2, CARF, IFITM3,
GLRX5, EXOSC1, SNORD59A, TTI1, EIF4G2, TMEM38B, CYB561A3, SH2D5, SNORD81, DHX40, SENP5, DDX18, HTR5A, ERLIN2, RSPO2, RRM2, SYS1-DBNDD2, PMAIP1, BNIP1, CCNI, ZNF837, TNFAIP3, PUS7, DAZAP2, SNORD78,
ATP6V0A1, EIF2B5, NDUFA2, FAM86HP, NRSN2, TRIP12, EIF5A, PTPN13, STK38L, CCDC15, CDH9, OSTF1, UTP6, PCDHA8, ZNF599, TLCD1, GBA1LP, TGFB3, TRAPPC6A, METTL3, AIDA, DYNC2I1, SCAMP4, PIK3CA, ALDOA,
ACTR6, TIGD3, VCL, TMX2-CTNND1, COPE, FLJ33534, CXXC4, EPCIP-AS1, IFT38, MED1, TSPAN19, CNOT4, CETN4P, EDC3, ZNF841, KANSL1L, VPS26A, WRN, SAXO4, TMED10, PAK1IP1, SHLD2, HES1, ESRP1, MPHOSPH10,
SLC25A11, TMED2, SNORD28, VIM, SEPHS1, SERBP1, DNAH12, CCDC90B, ARL3, CTU2, H3C7, VTRNA1-1, EIF2S1, RPL12, IER3, MMS22L, MIR4647, STK36, LRSAM1, SMG7-AS1, C9orf85, RPL17, SLC30A5, TRAF4, STXBP4,
ANK2, UBAP2L, SUGT1, DNAJC2, SNORD12, KANSL2, AMN1, TPRKB, GET3, TOPBP1, CCDC28B, CAMKV, UCN, CENPP, SF3B3, HSPH1, H2AC8, RSRC1, PHF23, MRPS10, MIR3648-1, SLC25A44, SNX16, UBOX5, RRM1,
H4C13, DHCR7, SLC25A5-AS1, TLE1, EP400P1, ACBD3, LIN9, ZNF347, FGF2, DHX29, RPL5, PCOTH, UBQLN1, GDAP1, SNRPB2, ZNF815P, ARFIP1, GNL3L, RNF141, RBM47, UTP4, DNAJC9, DPPA4, CFAP95, TMEM181,
BSG, YPEL3, CFAP36, MCOLN1, SPEF2, FAM24A, GTPBP10, ZBTB4, SNORA10, MYNN, SLC9D1, MIR4638, ATP6V1D, POLR1C, TMSB10, WDR70, MMP24, KIF2C, HS3ST2, PGM2, LRRC8A, USF2, ZNF35, MRPS6, LDHB,
STEEP1, ARPC5L, SNORD12C, WDR48, TOM1, H2AC12, BAG1, CFAP276, RPS19BP1, MT2A, AP3S1, TM9SF2, GRAMD2A, RRAGA, AURKA, PLAA, RAB5A, LARP7, KNSTRN, PDS5A, SRRT, ARRDC3, DUSP6, UBR5, MRPL18,
ORAI3, ATP6V1H, HPF1, SLC35G2, SIRT3, MRPL12, CFAP221, SIRT4, POC5, ST7L, TMEM67, COX10, PKM, SNORD18B, LOC100289230, MZF1, KIF24, SYP, MED31, MIAT, SNORA78, PCNA-AS1, NSA2, TAF13, HNRNPA1L2,
EBNA1BP2, SAR1B, DDAH2, STK11IP, PGM1, TERF1, COG3, DPAGT1, NEDD8-MDP1, DNA2, NOP16, KCNT2, CTNS, B3GAT3, RPS16, SCRN3, NAT10, SSB, FMO5, SCAF4, SH3BGRL3, SCN3B, STT3A, CCDC86, PRMT8,
SIRAL1, ZNF17, CHST7, ENC1, GNA11, NFATC4, H1-0, ZFAS1, POC1B-GALNT4, SZT2, IFT172, CSRNP1, CSTF1, FERRY3, NUCLEOLIN, BFAR, PDE3A, PIGM, ARSK, MTIF2, ENDOV, MAPK15, AXL, CFAP210, POM121L2,
CACNG3, RBM3, MIR3939, GPS2, CDCA4, CFL1, ZNF23, CBX3, MIR3199-2, P2RX5-TAX1BP3, NUP214, WDFY3, ZNF417, MXD4, NRSN1, NIT1, SAP30, ZBTB20, CSTF3, HES3, ZNF789, PET117, SNORD48, SYT5, SLC61A1,
BDP1, DDX21, SNORD34, ARL2BP, ROMO1, SYNCRIP, TP53INP1, RORB, MIEF2, IPPK, LRRC47, ARL16, MEIG1, NEK4, DPF3, CYB5B, SMPD1, UBE2K, SLF2, MARS1, IGDCC4, METTL17, METTL9, PSMB4, BMS1,
NMNAT2, RAB2B, RPL35, UQCRH, E2F8, MTRES1, RAB25, ANKHD1, TMEM242, ATP5MC1, DEDD, PRR29, RIDA, ZCCHC9, XPO1, BLOC1S3, ITGB8, LAMTOR2, ZNF26, MTCH1, CDC25C, RPS25, SP8, SAMD4B, IDH3G,
DDIT3, ERG28, YME1L1, CCDC121, ESYT1, DOCK4, RND2, MCM5, SNORD43, EXOC8, ZNF490, PIGA, DTL, USP49, RCAN1, DNAH11, SVOP, SDHD, GABBR2, AMOTL2, ACAP3, H4C9, WDR12, KPNA2, STC1,
SNORD79, NDUFS7, GFER, DNAH7, SALL2, SURF2, GUF1, SUPT16H, ANKFY1, SSR1, SACK1H, ODAD3, CHMP1A, ZHX1, RCOR2, ZNF296, BMI1, ULK1, SF1, DDX39A, SMG7, ZNF292, DUSP12, RSL1D1, SPCS1,
RPRD1B, POLR3F, PEX13, CCN2, LYST, RALY, TJP2, PRR11, SNORD1C, MIR3153, MIR25, GABRA1, GOLGA1, PLCL1, BACC1, ERGIC2, SLC6A9, POLR1H, UFM1, EFCAB6, LPXN, URB2, LYRM4, YIF1A, RPL36AL,
HYOU1, AGTRAP, PPP1R37, LOC389247, IFT43, USP2, LOC200726, METTL26, RTN3, SNRPC, CCDC184, TMEM116, LMF2, HEXA-AS1, TPH2, GPR26, TUBA1A, MRPL20, POC1B, DCAF13, NAA35, MIR124-1, NDUFS6, GTF2B, GTF2E1,
MIR320A, SCNM1, CHCHD4, ATR, ATP6V1G1, SNORD12B, SULF1, BCKDHA, PUS10, PDK1, PRKCSH, CDADC1, TBC1D15, SF3A1, SH3BP5L, RNF145, PDSS1, NUDT2, EIF3F, NDUFA10, PCDH9, SWT1, REST, DNAAF10, SPEF1,
QPRT, SH3RF2, UFSP2, RSPH9, ELAVL3, CDKN2A, IPO13, PIP4P2, DLG2, VCPIP1, MASTL, ABCD4, ATP5F1B, SRRM3, MIR4646, FGFR2, SNORD35B, RPS12, AOX1, KMT2E, GALNT7, LPIN2, H1-10-AS1, CCT4, ETFB,
ACD, MESD, SYT14, STYXL1, WDPCP, MDH1B, SPRTN, SNORD58A, ATP8B2, NUP35, DZANK1, ISY1-RAB43, IARS2, THOC6, LMLN, CLP1, THAP2, CADM3, SNORD37, THG1L, RB1CC1, KCNC2, SNORA6, C9orf78, VMAC,
ARMC6, THOC5, ZNF277, ELAVL2, RRS1, PIAS1, CEP112, SLC35C1, SNORD2, BRD10, SNORD21, AFTPH, WDR3, ZNF646, SLC2A3, TPP1, UQCRQ, SNORD96A, PPAT, INO80B-WBP1, PPIH, SOCS4, SRRM4, MIR4664, STRAP,
HIPK3, SCNN1A, POU2F3, EIF2A, MIR3687-1, TTLL5, TOP3A, CNPY4, OSTC, SNURF, RIOK1, SNORD77, SLC25A19, GRN, IGF2BP1, NFKBIL1, ACO2, YWHAG, FOXN2, STRN, EIF4B, AP1G1, CDK2AP2, SIK3, PSMD9,
TM2D2, GNG13, LRP10, CIMIP1, ZNF827, SNRPD2, SNORD27, ZNF429, ATP2B4, C9orf72, SNORA44, ASB7, CLCN7, LOC81691, ZRANB2, PLK1, BTG1, POU3F3, MALAT1, PLPP6, CELF3, RIPOR2, PLEKHA8, RPS6, CDKL3,
SACK1E, TMEM150A, AP3M2, GART, TFIP11, SREK1, SNRPF, NBEA, FBXW9, NFIA, BABAM2, PCNX3, TAF5L, DIMT1, POLB, HINT1, SCAMP3, SEZ6L, ZBED8L, CHAC1, TOGARAM1, STX2, MXI1, CDC123, ATG12,
MMUT, DPCD, SENP7, CAST, NDUFS4, SLC25A28, URB1-DT, SECISBP2L, KATNA1, FBXO5, APH1A, ZNF112, EIF2S3, UBE2T, IMMT, SRSF7, CFAP46, PIH1D2, EMC3, SIX5, TRIAP1, PEX3, ACOT8, MTTP, SHOC2,
TBL3, MIR22, CD164, PRCC, APOLD1, MIR4781, HSP90AB1, PPP1R12C, FBF1, MRPS34, SEMA5B, GPRC5A, FBXO38, EME1, XPO5, DNAJC16, VAC14, POLD1, PJA2, PIMREG, IRAG1-AS1, SDR39U1, TKT, RAB30, TPT1,
DSTN, ZNF408, NCAPD2, FIG4, C11orf65, PEF1, H4C8, FOXJ3, SNORA71D, ENKD1, EDF1, PSMB2, HAUS2, UNG, CFAP410, DRC10, NCAPD3, GPRIN1, BBS4, AMDHD2, TUBGCP4, VRK3, STOML2, RPS29, AP3B1,
LYSMD1, TMEM60, MITD1, PIP4P1, MIR760, LETMD1, MIR4754, DLGAP5, RNASEK, GRIA2, MRPL21, PRG3, PRDX2, MON2, KAT5, GBA2, TUFT1, HTR1A, TFAP4, SNORA31, NPC2, MRPS22, RELA, METTL4, SNORD59B,
ELP1, PARP3, NARS1, ZFP36L1, DAD1, AP5Z1, TMEM234, CSTPP1, TIMM9, HNRNPK, STK40, ZNF394, SERP1, VMA22, ZNF324, C19orf48P, POMT2, TMEM43, YWHAQ, OCIAD1, RBKS, CCDC13, MIR3143, LMAN2, RAD1,
XKR4, PRUNE2, ZBTB7B, SOX2, CCT8, ZNF396, YIPF2, LOC100506083, NAGPA, NBR1, PEX11A, PFDN2, SNORD97, GALNT4, SLC38A7, MGA, SNORD83A, TMTC3, NSUN7, GLB1L, VTA1, TUBB2A, RABGAP1, ULK4, AP4E1,
FNIP2, TMEM86A, TTC21A, SFRP2, CIB1, ZNG1B, PUS3, RNF113A, STRIP1, CENPH, PSMD8, PRR14L, SNORD25, UBXN7, RBM18, H2AC17, SLC25A6, ARF3, SMARCC1, SF3B6, BUD23, COPS3, TBCB, KIAA0586, TSN,
PAFAH1B2, WWC2-AS2, CDCA3, MRTO4, SLFNL1, ZNF431, EMC4, CCDC50, NEFM, CSNK1A1, COX15, RPS23, MYH7B, GON7, FBXO36, HGS, GSTCD, RPL37, SLC39A11, FAM3C, KIF20B, HEATR5B, CCDC146, ETFRF1, IQSEC3,
KIF9, FAM161B, CCDC157, WDR4, NDC80, SESN1, ADM, KLHDC2, MDN1, PES1, DBNL, ATP5MK, SNORD100, PDCD11, MIR636, PNO1, CNRIP1, KAT2B, BKGD, RTF1, SUFU, CD68, TIGD5, KCNH8, SLC35F1,
USP9X, RNPS1, MIR1292, CAAP1, DHX37, LOC286190, TTC27, SMIM5, RABL2B, SNORA50C, TM9SF1, NDUFAF1, INPP1, FSIP1, ANKRD42, DCAF11, FOXD3, SLEAR, EPG5, FANCM, ABCA3, METTL23, CHPF, FAM168A, NDUFA11,
TP53INP2, ATAD3A, SNORA72, CHGB, RPL18A, SCGN, SNORD55, PFDN5, SEC24A, PRKAR1A, WWP2, SUPT6H, CBY1, MEX3B, ARMC1, DNAI1, RNPC3, ANKRD12, TMEM208, MYG1, RDH11, PRPF6, RETREG2, GPR6, SPRY1,
PPP1R15B, ZNF629, NMBR, ARL13B, BTF3L4, COX17, STRN3, RTTN, TOB2, NDUFB3, B4GALT5, SYNJ2BP-COX16, FBXL19-AS1, PGBD4, FLAD1, FOXO3, SCAND3, RSPH4A, TAF8, MRM1, CDC20, ASPHD1, MIR3656, NME1-NME2, NUP205,
H4C2, EEF1B2, NKIRAS1, PSMB6, SKIC8, MIR1257, CIRSR, DNAJC25, C10orf67, ZNF219, SPAG9, PPP2R5C, SNORA64, MAP3K12, SURF1, RNF144B, CBLB, H1-10, SNORD58B, EIF4A1, NOTCH2NLA, NECAP1, PROSER1, KDM1B, LARS2,
WDR83OS, TMEM138, ARF5, FBXL6, TMEM179B, HARS1, TMEM18, RABGGTB, BRAF, GLRA1, RNU11, CFAP69, SLU7, DDX6, ERI2, RPS3, EEF1G, NPAS4, FBXL9P, BBS12, NOL6, NDEL1, RAB43, PCNP, POU4F2,
MAPDA, TBC1D19, KAT6A, H2BC8, GPRASP3, PRADC1, TTPAL, HIRIP3, PIP4K2C, AUP1, WDR90, TIGD4, CIART, MIR7-3, SLC25A23, SLC19A2, PSENEN, GTF2F1, CCNDBP1, IGF2R, CEBPZ, ZNF92, PDE4DIP, RFC3, RSBN1L,
CEP15, HELZ, KIF20A, ETV1, MSL1, PIAS3, U2SURP, SRP54, ADGRL2, C17orf100, POU3F2, ZNF331, MARCHF11, KIZ, TRAM1, MAP7, HPCA, SNORD83B, SNW1, SEPTIN7, H3C1, NR1H2, PNMA2, DOLK, GTF2H1,
PMM2, FARS2, ZBTB40, KLLN, PDCD4, KDM5A, KIAA0319L, ZNF668, UBA52, ENO4, WDR93, ERH, SLC31A1, IQCK, COG8, SNORD74, NAPA, GNAL, ADPGK, CMSS1, MTFR1, ABI1, FXYD6, H4C3, ZNF652,
GRWD1, CHCHD6, PLOD2, KIF3B, PBLD, PELI1, H4C4, GIN1, ZFPL1, MIR150, SNORD60, ATG4C, ADCYAP1, SCRT2, GORASP1, GAP43, TMEM167B, TP53, NMRK1, FAAH, UBN2, AZIN1, HMMR, ZBTB11, SNORD104,
MIS18A, ABCA17P, ARL14EP, SH2D3A, WDR81, PEX12, TXNL4B, MYH9, H2AC21, AGFG2, DSCC1, SNORD50A, HNRNPAB, CDK11B, YJU2, LOC401052, SLC35A5, ZNF165, CDC26, MRPL30, CRH, HERC1, C18orf32, SAMHD1, STUB1,
REV3L, CRIP2, XRN2, NCSTN, EMG1, ATP6V0B, ZNF100, XKR7, H1-4, SYT4, STX8, LYRM2, LACTB, POLH, CNGA3, CREBRF, DPYD, LETM2, EFEMP1, SNORD101, NEUROD4, GLRA3, SRSF3, CLK2, ISCA2,
CHRNB2, CLNS1A, CDC42EP3, GOLGA7B, PHRF1, BIVM, NEU1, UBLCP1, ZNF333, SLC17A6, LOC728613, CLCN3, SOS1, CCP110, ENOPH1, H2AC6, MIR34B, POLR2K, MYCNOS, COPA, TSC22D4, FBXO8, ASF1A, AGPAT4, CLK1,
VMP1, SRP72, BCAS3, PHTF1, ANKRD49, CAGE1, PSMC2, SQLE, CNTNAP5, RPL4, ZNF506, HCN1, SNORD22, ROPN1L, RSRC2, INKA2, ADPRS, ERP29, EPC1, POLR2I, MARCHF8, RNF13, PCED1A, DNLZ, CSKMT,
PHOSPHO2-KLHL23, ABHD17B, PHIP, TMEM63C, HEMK1, SLC22A20P, PSKH1, CFAP52, FTH1, ATXN7L2, EFL1, MIF, ZCRB1, ACOX3, ZNF577, HSPA8, ARID4A, TRIM52, OGT, CCT3, USP3, ELMOD3, GPBP1L1, PLA2G12A, SPATA18,
MRPL36, CHAF1A, ARPC3, MARCHF7, LSM3, SEC24C, GJD2, STAT3, RACK1, COQ6, ZNF384, ATP7B, H2AC13, MCM7, DHX38, EFCAB10, ARIH2, TSC22D2, DDX31, GOLPH3L, TEN1-CDK3, HIGD2B, NSUN6, TRAF3IP2-AS1, MIR4461,
ENTPD5, WDR89, IPO4, PHF5A, GPR37, AARSD1, MORN5, RPS10, PWP1, UQCRC2, ZNF622, FTSJ3, BBS5, VWA3B, ZNF470, COQ4, MIR3654, RPS6KA5, DCTN5, ACTG1, HARS2, DCAF5, SLC27A1, CTC1, TRMT61B,
POLR1E, MED9, SART1, TMEM175, CEP126, CCDC126, WDR37, UTP20, DLEU1, SLC5A3, SLC8A2, PRRT2, PTRH2, ENO3, PTPRO, FBXO16, SRSF2, HESX1, APP, GTF2H3, EIF2B4, TOMM6, H2BC5, CFAP206, SGCZ,
MIR22HG, HSPE1-MOB4, FBXO17, MFSD1, POLG2, STK16, SNORD29, GTSE1, C11orf24, TRIP4, MCTS2, DPH2, PSME3, USE1, SNAP29, CEP63, MARCHF6, LOC256880, CELF4, THAP5, DRD3, TMEM51, UTP23, ZNF547, NDUFB10,
FAM120A, TPRA1, ALG2, PARL, VPS4A, PCSK2, COX18, RPL8, MINDY2, WDR43, MIR4453, HYCC2, LYAR, IMPDH2, PAGR1, LARP4, DDIT4, GPATCH11, MTIF3, ZKSCAN3, ZNF324B, GANC, DRC2, KRT18, TERF2IP,
SERINC3, NEK10, ANKS3, MORN4, KLHDC10, SLC7A14, H2AC14, ODR4, LONP2, LOC100130451, POLR3G, ATF4, CIMAP3, WWC2, SNORD80, SETD1B, CDC37, SNORD75, SNORD20, NIF3L1, C11orf58, RSPRY1, ANP32A, ZNF688, NOP56,
ADAT3, MED10, WDR26, CREB3, MIR4426, DEPTOR, CCNA2, AIFM1, AAAS, ZP3, BBIP1, DIAPH1, SNHG1, MICU1, SEC14L5, MIR130A, APEX1, LRRC57, MTF1, GMPR2, BCL7B, TMEM51-AS1, LCORL, TMEM186, CCDC34,
WDR17, ERC2-IT1, TMEM179, DCPH1, SUPT5H, LOC100287036, GUCY1A2, YEATS4, LRFN5, ACVR2A, C20orf96, ACVR2B, RMRP, ARHGAP11B, VPS18, NPHP4, RIMOC1, SPACA9, ZNF304, PPP3CB, KIAA1549, HTRA2, IFT57, FBLL1, FAM222A,
MARS2, TRMT10C, MRPL44, DYRK2, LZTFL1, ATP2A2, CSNK1G1, TLN1, PPP6C, UGGT1, TUT7, C16orf46, NUP50, RAD17, DYNC1I2, WFDC3, SLX4IP, COL6A1, NKAPD1, CLHC1, CRKL, PDXDC1, ACSL6, MIR1224, ZNF461
